Organism: Homo sapiens
Source: miEAA, NPInter mature

microRNAs (5):
hsa-miR-340-5p hsa-miR-361-3p hsa-miR-135b-5p hsa-miR-154-3p hsa-miR-487a-3p

microRNA set: NONHSAG040844
